# intrinsic cardiomyopathy

Organism: Xenopus tropicalis
Source: Alliance of Genome Resources disease annotations
Further genes annotated only to more specific terms: 397
Evidence codes: IEA electronic annotation

A cardiomyopathy that is characterized as weakness in the muscle of the heart that is not due to an identifiable external cause.

Associated genes (24):
- cct3 (chaperonin containing TCP1 subunit 3): implicated via orthology, IEA based on CCT3 (Dme)
- cct4 (chaperonin containing TCP1 subunit 4): implicated via orthology, IEA based on CCT4 (Dme)
- cct5 (chaperonin containing TCP1 subunit 5): implicated via orthology, IEA based on CCT5 (Dme)
- cct6a (chaperonin containing TCP1 subunit 6A): implicated via orthology, IEA based on CCT6 (Dme)
- cct7 (chaperonin containing TCP1 subunit 7): implicated via orthology, IEA based on CCT7 (Dme)
- daam1 (dishevelled associated activator of morphogenesis 1): implicated via orthology, IEA based on Daam1 (Mmu)
- dsg2 (desmoglein 2): implicated via orthology, IEA based on Dsg2 (Mmu)
- LOC100485637 (myosin-7): marker via orthology, IEA based on MYH7 (Hsa)
- mrps2 (mitochondrial ribosomal protein S2): implicated via orthology, IEA based on mRpS2 (Dme)
- mrps2l (28S ribosomal protein S2, mitochondrial-like): implicated via orthology, IEA based on mRpS2 (Dme)
- nppa (natriuretic peptide A): marker via orthology, IEA based on NPPA (Hsa)
- rpl27a (ribosomal protein L27a): implicated via orthology, IEA based on RpL27A (Dme)
- rpl5 (ribosomal protein L5): implicated via orthology, IEA based on RpL5 (Dme)
- rplp1 (ribosomal protein, large, P1): implicated via orthology, IEA based on RpLP1 (Dme)
- rps13 (ribosomal protein S13): implicated via orthology, IEA based on RpS13 (Dme)
- rps15a (ribosomal protein S15a): implicated via orthology, IEA based on RpS15Aa (Dme)
- rps17 (ribosomal protein S17): implicated via orthology, IEA based on RpS17 (Dme)
- rps3 (ribosomal protein S3): implicated via orthology, IEA based on RpS3 (Dme)
- rps3a (ribosomal protein S3A): implicated via orthology, IEA based on RpS3A (Dme)
- rps5 (ribosomal protein S5): implicated via orthology, IEA based on RpS5a (Dme)
- tnnt1 (troponin T1, slow skeletal type): implicated via orthology, IEA based on up (Dme)
- tnnt2 (troponin T2, cardiac type): implicated via orthology, IEA based on up (Dme)
- tnnt3 (troponin T3, fast skeletal type): implicated via orthology, IEA based on up (Dme)
- traf6 (TNF receptor associated factor 6): marker via orthology, IEA based on TRAF6 (Hsa)

Identifier: DOID:0060036
Parent terms: is a cardiomyopathy
Child terms with annotated genes: arrhythmogenic right ventricular cardiomyopathy (17); left ventricular noncompaction (23); arrhythmogenic biventricular cardiomyopathy (1); hypertrophic cardiomyopathy (131); dilated cardiomyopathy (284); long QT syndrome (28); restrictive cardiomyopathy (32)
